M15.71
Homo sapiens, BloodGen3 blood transcription modules

Module aggregate: A6
Method: co-expression across 16 blood transcriptome conditions

Genes (22):
GRK5, TRIB3, ECHDC1, PRPS2, SNIP1, PREP, HLA-G, LOC646197, CTBP1, LOC647673, RNF4, NDUFB10, EVI5L, ING4, CHMP6, HNRNPC, GSTCD, PCBP4, AK2, CYFIP2, MRPS23, WBP1
